TBA (M188)
Homo sapiens, Blood transcription modules (Li and others, 2014)

Genes (10):
ATP8B4, BPI, CARD11, CEACAM8, KIF21A, LCN2, OLFM4, PLCXD2, RNF144A, SYTL2
